# TEAD4 (TEA domain transcription factor 4) (part 5 of 5)

Organism: Homo sapiens
Source: TFLink, small- and large-scale evidence

Targets, continued:
ZSCAN29, ZSCAN30, ZSCAN31, ZSCAN32, ZSCAN5A, ZSCAN9, ZSWIM1, ZSWIM2, ZSWIM3, ZSWIM4, ZSWIM6, ZSWIM7, ZSWIM8, ZSWIM9, ZUP1, ZW10, ZWILCH, ZWINT, ZXDC, ZYG11A, ZYG11B, ZYX, ZZEF1, ZZZ3
